regulation of DNA repair (GO:0006282)
Caenorhabditis elegans, WormEnrichr library GO Biological Process GeneRIF Predicted zscore

Set type: genes predicted for the term from their co-expression with genes already linked to it

Genes (200):
apr-1, meg-4, T16G12.6, oops-1, cku-70, rpb-3, ccep-97, mcm-3, F33E11.3, bmk-1, ctf-4, K12D12.5, npp-15, athp-1, nmy-2, clsp-1, sin-3, hcp-6, citk-2, rtel-1, nemp-1, W06B4.1, ulp-1, zif-1, ani-1,
ifet-1, efl-1, nos-1, brf-1, npp-21, klp-19, lotr-1, C50B6.3, jhdm-1, hcp-1, met-2, unc-59, gon-4, fbxa-206, ythc-2, mre-11, smgl-2, xpf-1, ztf-8, emb-5, glh-3, H31G24.3, memi-1, dog-1, srgp-1,
meg-2, smc-4, F56D2.2, wago-1, dscc-1, K09E3.7, tdpt-1, cyk-4, C08H9.16, hsr-9, orc-4, sun-1, spd-5, scc-3, rcor-1, smc-5, nasp-2, apc-1, F26G1.1, mcm-10, ints-2, usp-48, mes-4, gldr-2, ari-1.4,
hrpk-2, F26A1.1, dsb-2, lex-1, Y24F12A.1, icp-1, ubr-5, rif-1.1, snpc-1.2, ztf-1, isw-1, klc-1, sna-2, cdc-25.1, zen-4, sep-1, lin-54, athp-2, sgo-1, Y119C1A.1, ergo-1, F46B6.5, npp-6, lem-4, orc-1,
clk-2, eri-1, mes-1, usp-46, R11D1.1, mut-7, ztf-20, rmh-1, plk-1, dnsn-1, npp-10, smc-6, F57C9.4, dna-2, C32D5.10, rad-51, C08F8.3, set-24, snpc-4, spd-2, H04D03.2, npp-8, F23D12.2, zyg-9, msh-2,
T24D1.2, hira-1, lin-35, hcp-4, him-1, mbtr-1, bath-2, pgap-1, polq-1, cdt-2, fem-3, bltp-2, ints-7, rod-1, fcd-2, aap-1, htp-3, pole-1, C49F5.6, rga-3, ect-2, bath-30, drsh-1, C28A5.1, T07C4.3,
trcs-2, dom-3, npp-3, unc-71, D1044.6, tim-1, hcp-2, npp-14, gon-14, pash-1, mel-28, msh-6, gsox-1, mcm-4, glp-1, set-5, cpb-3, Y43E12A.3, dut-1, B0205.9, F52B5.2, aspm-1, mcm-7, C50F2.2, W03C9.2,
scc-1, duo-1, mip-2, gld-3, ced-9, nefr-1, tbc-2, him-17, pold-1, cfp-1, hpo-40, top-2, wdr-5.3, pqn-59, chk-1, dsh-2, mip-1, picc-1, duo-3, sumv-1, ima-1, R119.1, pig-1, wee-1.3, nop-1
